Organism: Homo sapiens
Source: Enrichr library Azimuth 2023
Set type: marker genes of a cell type
Resource: https://azimuth.hubmapconsortium.org/

Genes (9):
- CAVIN2 (caveolae associated protein 2)
- CCL21 (C-C motif chemokine ligand 21)
- CLDN5 (claudin 5)
- ECSCR (endothelial cell surface expressed chemotaxis and apoptosis regulator)
- GNG11 (G protein subunit gamma 11)
- IGFBP7 (insulin like growth factor binding protein 7)
- MMRN1 (multimerin 1)
- RAMP2 (receptor activity modifying protein 2)
- TM4SF1 (transmembrane 4 L six family member 1)

Set: Lung V2 (HLCA)-ann Finest level-Lymphatic EC Mature
